# WAY-352156

Organism: Homo sapiens
Source: Probes & Drugs

Targets (4):
- HPGD (15-hydroxyprostaglandin dehydrogenase): biochemical pActivity 4.55
- ALDH1A1 (aldehyde dehydrogenase 1 family member A1): biochemical pActivity 4.5
- MAPT (microtubule associated protein tau): biochemical pActivity 5.05
- KDM4E (lysine demethylase 4E): biochemical pActivity 4.5
